Guide to Pharmacology Chemical Ligands of Receptors
Organism: Homo sapiens
Source: Harmonizome
Chemical ligand-receptor interactions curated by experts

## CGP 35348
Genes: GABBR1

## enantio PAF C-16
Genes: PTAFR

## tiratricol
Genes: THRA, THRB

## curcumin
A beta-diketone that is methane in which two of the hydrogens are substituted by feruloyl groups. A natural dyestuff found in the root of Curcuma longa. (Chemical Entities of Biological Interest Ontology, CHEBI_3962)
Genes: EP300

## TAK-652
Genes: CCR5

## MRS2802
Genes: P2RY14

## alfuzosin
A tetrahydrofuranol that has formula C19H27N5O4. (Chemical Entities of Biological Interest Ontology, CHEBI_51141)
Genes: ADRA1A, ADRA1B, ADRA1D

## bupivacaine
A racemate composed of equimolar amounts of dextrobupivacaine and levobupivacaine. Used (in the form of its hydrochloride hydrate) as a local anaesthetic. (Chemical Entities of Biological Interest Ontology, CHEBI_3215)
Genes: KCNA5, KCND3

## cimetidine
A member of the class of guanidines that consists of guanidine carrying a methyl substituent at position 1, a cyano group at position 2 and a 2-{[(5-methyl-1H-imidazol-4-yl)methyl]sulfanyl}ethyl group at position 3. It is a H2-receptor antagonist that inhibits the production of acid in stomach. (Chemical Entities of Biological Interest Ontology, CHEBI_3699)
Genes: HRH2, SLC29A4, SLC47A1, SLC47A2

## GALP(3-32) (human)
Genes: GALR1, GALR2

## alemtuzumab
Genes: CD52

## 1 25-dihydroxyvitamin D3
Genes: VDR

## compound 17f (PMID:19632837)
Genes: CARM1

## PF0998425
Genes: AR

## PPAHV
Genes: TRPV1

## 4 9-anhydro-tetrodotoxin
Genes: SCN8A

## tositumomab
Genes: MS4A1

## venlafaxine
A tertiary amino compound that is N,N-dimethylethanamine substituted at position 1 by a 1-hydroxycyclohexyl and 4-methoxyphenyl group. (Chemical Entities of Biological Interest Ontology, CHEBI_9943)
Genes: SLC6A2, SLC6A4

## nefazodone
A triazole that has formula C25H32ClN5O2. (Chemical Entities of Biological Interest Ontology, CHEBI_7494)
Genes: HTR2A, SLC6A2, SLC6A4

## ethoxzolamide
1,3-Benzothiazole substituted a sulfonamide and an ethoxy group at positions 2 and 6, respectively. A carbonic anhydrase inhibitor, it has been used in the treatment of glaucoma, and as a diuretic. (Chemical Entities of Biological Interest Ontology, CHEBI_101096)
Genes: CA1, CA12, CA14, CA7

## vilazodone
Genes: DRD2, DRD3, HRH1, HTR1A, HTR4, SLC6A4

## 4-[3-(2-benzylphenoxy)phenyl]-1-phosphonatobutane-1-sulfonate
Genes: FDFT1

## JNJ-38431055
Genes: GPR119

## crizotinib
Genes: ALK, MET

## aminoguanidine
A one-carbon compound whose unique structure renders it capable of acting as a derivative of hydrazine, guanidine or formamide. (Chemical Entities of Biological Interest Ontology, CHEBI_40618)
Genes: NOS2

## MRS923
Genes: ADORA1, ADORA2A

## galanin(1-19) (human)
Genes: GALR1

## CP55 244
Genes: GPR55

## oleic acid
An octadec-9-enoic acid in which the double bond at C-9 has Z (cis) stereochemistry. (Chemical Entities of Biological Interest Ontology, CHEBI_16196)
Genes: FFAR1, FFAR4, PLD2

## amlodipine
A fully substituted dialkyl 1,4-dihydropyridine-3,5-dicarboxylate derivative, which is used for the treatment of hypertension, chronic stable angina and confirmed or suspected vasospastic angina. (Chemical Entities of Biological Interest Ontology, CHEBI_2668)
Genes: CACNA1D

